Multifocal motor neuropathy with conduction block
Homo sapiens, Enrichr library Rare Diseases AutoRIF Gene Lists

Set type: genes associated with a disease
Resource: https://amp.pharm.mssm.edu/geneshot/

Genes (28):
- HLA-DRB1 (major histocompatibility complex, class II, DR beta 1)
- TNF (tumor necrosis factor)
- C5 (complement C5)
- NODAL (nodal growth differentiation factor)
- CHAD (chondroadherin)
- C4B (complement C4B (Chido/Rodgers blood group))
- LITAF (lipopolysaccharide induced TNF factor)
- CNTN1 (contactin 1)
- GALC (galactosylceramidase)
- TST (thiosulfate sulfurtransferase)
- ABCA1 (ATP binding cassette subfamily A member 1)
- NAPB (NSF attachment protein beta)
- ADM (adrenomedullin)
- TRH (thyrotropin releasing hormone)
- GAL (galanin and GMAP prepropeptide)
- NRCAM (neuronal cell adhesion molecule)
- AGA (aspartylglucosaminidase)
- CBS (cystathionine beta-synthase)
- C6 (complement C6)
- ANG (angiogenin)
- CD4 (CD4 molecule)
- GLDN (gliomedin)
- PML (PML nuclear body scaffold)
- LSS (lanosterol synthase)
- MAG (myelin associated glycoprotein)
- SLA (Src like adaptor)
- SOD1 (superoxide dismutase 1)
- NFASC (neurofascin)
